Organism: Sus scrofa
Source: Gene Ontology annotations
Aspect: biological process
Evidence codes: IEA electronic annotation

Genes annotated directly (2):
- YWHAH (tyrosine 3-monooxygenase/tryptophan 5-monooxygenase activation protein eta): involved in, IEA
- HSD11B1 (hydroxysteroid 11-beta dehydrogenase 1): involved in, IEA

GO term: glucocorticoid catabolic process
The chemical reactions and pathways resulting in the breakdown of glucocorticoids, hormonal C21 corticosteroids synthesized from cholesterol.
Identifier: GO:0006713
Synonyms: glucocorticoid breakdown; glucocorticoid catabolism; glucocorticoid degradation
Parent terms: is a steroid catabolic process; is a glucocorticoid metabolic process
